Organism: Caenorhabditis elegans
Source: Alliance of Genome Resources curated wild-type expression

Genes expressed here (192):
- aak-2: (Nematoda Life Stage, in situ reporter) PMID:18408008
- agr-1: (Nematoda Life Stage, in situ reporter) PMID:17710131
- air-1 (Aurora kinase): (Nematoda Life Stage, immunohistochemistry) PMID:9778499
- alg-1: (Nematoda Life Stage, in situ reporter) PMID:19627982
- ampd-1: (Nematoda Life Stage, in situ reporter) PMID:15338614
- ant-1.1: (Nematoda Life Stage, in situ reporter) PMID:18498090
- arf-1: (Nematoda Life Stage, in situ reporter) PMID:15338614
- ari-1.1 (E3 ubiquitin-protein ligase ari-1.1): (Nematoda Life Stage, in situ reporter) PMID:16457801
- B0507.1: (Nematoda Life Stage, in situ reporter) PMID:19372275
- baz-2: (Nematoda Life Stage, in situ reporter); (Nematoda Life Stage, in situ reporter) PMID:10850666
- blmp-1: (Nematoda Life Stage, in situ reporter) PMID:17244357
- C23H4.6: (Nematoda Life Stage, in situ reporter) PMID:15338614
- cacn-1 (Splicing factor Cactin): (Nematoda Life Stage, in situ reporter) PMID:20188721
- cca-1: (Nematoda Life Stage, in situ reporter) PMID:15914662
- cdh-4: (Nematoda Life Stage, in situ reporter) PMID:18328472; (Nematoda Life Stage, in situ reporter) PMID:15338614
- ced-10: (Nematoda Life Stage, in situ reporter) PMID:11714673
- ced-5: (Nematoda Life Stage, in situ reporter) PMID:19540360
- cfim-2: (Nematoda Life Stage, in situ reporter) PMID:15338614
- cgef-1 (DH domain-containing protein): (Nematoda Life Stage, in situ reporter) PMID:19540360
- chn-1: (Nematoda Life Stage, in situ reporter) PMID:15135044
- cki-1: (Nematoda Life Stage, in situ reporter) PMID:9716524
- coh-1: (Nematoda Life Stage, immunohistochemistry) PMID:11390355
- crml-1: (Nematoda Life Stage, in situ reporter) PMID:19244282
- csk-1: (Nematoda Life Stage, in situ reporter) PMID:12527374
- D2045.9: (Nematoda Life Stage, in situ reporter) PMID:15338614
- daf-1: (Nematoda Life Stage, in situ reporter) PMID:10887089
- daf-12: (Nematoda Life Stage, in situ reporter) PMID:10859169
- daf-15: (Nematoda Life Stage, in situ reporter) PMID:15253933
- daf-3: (Nematoda Life Stage, in situ reporter) PMID:9334330
- daf-5: (Nematoda Life Stage, in situ reporter) PMID:14681186
- daf-8: (Nematoda Life Stage, in situ reporter) PMID:20081192
- ddx-17: (Nematoda Life Stage, in situ reporter) PMID:15338614
- dgn-1: (Nematoda Life Stage, in situ reporter) PMID:16611689
- din-1: (Nematoda Life Stage, in situ reporter) PMID:15314028
- dre-1: (Nematoda Life Stage, in situ reporter) PMID:17336909
- dsh-2: (Nematoda Life Stage, immunohistochemistry) PMID:15907376
- ect-2: (Nematoda Life Stage, in situ reporter) PMID:16170304; (Nematoda Life Stage, in situ reporter) PMID:19540360
- egl-36: (Nematoda Life Stage, in situ reporter) PMID:9247272; (Nematoda Life Stage, in situ reporter) PMID:9247271
- egrh-1: (Nematoda Life Stage, immunohistochemistry) PMID:20736289
- elt-3: (Nematoda Life Stage, in situ reporter) PMID:17244357
- enol-1: (Nematoda Life Stage, in situ reporter) PMID:15338614
- ephx-1: (Nematoda Life Stage, in situ reporter) PMID:19540360
- erd-2.1: (Nematoda Life Stage, in situ reporter) PMID:15338614
- ergi-2: (Nematoda Life Stage, in situ reporter) PMID:16480708
- evl-20: (Nematoda Life Stage, in situ reporter) PMID:12015966
- exc-6 (Excretory canal abnormal protein 6): (Nematoda Life Stage, in situ reporter) PMID:15338614
- exc-9: (Nematoda Life Stage, in situ reporter) PMID:18384766
- F08D12.7: (Nematoda Life Stage, in situ reporter) PMID:16480708
- F08G12.1: (Nematoda Life Stage, in situ reporter) PMID:17612406
- F33H2.3: (Nematoda Life Stage, in situ reporter) PMID:15338614
- F53E4.1: (Nematoda Life Stage, in situ reporter) PMID:15338614
- fax-1: (Nematoda Life Stage, in situ reporter) PMID:10648229; (Nematoda Life Stage, immunohistochemistry) PMID:16183052
- fli-1: (Nematoda Life Stage, in situ reporter) PMID:17720906
- frm-4: (Nematoda Life Stage, in situ reporter) PMID:15338614
- gem-1: (Nematoda Life Stage, in situ reporter) PMID:19087963
- gid-1: (Nematoda Life Stage, in situ reporter) PMID:15338614
- gly-18: (Nematoda Life Stage, in situ reporter) PMID:11744632
- gpa-15: (Nematoda Life Stage, in situ reporter) PMID:10192394
- him-4: (Nematoda Life Stage, in situ reporter) PMID:11222143
- hlh-12 (Helix-loop-helix protein hlh-12): (Nematoda Life Stage, in situ reporter) PMID:17588558
- hlh-2: (Nematoda Life Stage, immunohistochemistry) PMID:15282161; (Nematoda Life Stage, immunohistochemistry) PMID:9187144; 1 more
- hsp-4: (Nematoda Life Stage, in situ reporter) PMID:15338614
- hst-2: (Nematoda Life Stage, in situ reporter) PMID:15671174
- ife-4: (Nematoda Life Stage, in situ reporter) PMID:15338614
- imph-1: (Nematoda Life Stage, in situ reporter) PMID:15338614
- inx-19: (Nematoda Life Stage, in situ reporter) PMID:19621339
- isp-1: (Nematoda Life Stage, in situ reporter) PMID:15338614
- K10C3.4: (Nematoda Life Stage, in situ reporter) PMID:18824511
- kcc-1: (Nematoda Life Stage, in situ reporter) PMID:19675228
- kcc-2: (Nematoda Life Stage, in situ reporter) PMID:19675228
- klp-20: (Nematoda Life Stage, in situ reporter) PMID:15338614
- lag-2: (Nematoda Life Stage, in situ reporter) PMID:7568229; (Nematoda Life Stage, in situ reporter) PMID:11807036; 2 more
- lat-1: (Nematoda Life Stage, in situ reporter) PMID:15338614
- let-2: (Nematoda Life Stage, in situ reporter) PMID:15338614
- let-418: (Nematoda Life Stage, in situ reporter) PMID:15338614
- let-60: (Nematoda Life Stage, in situ reporter) PMID:9533963
- let-7: (Nematoda Life Stage, in situ reporter) PMID:18981266
- lin-13: (Nematoda Life Stage, in situ reporter) PMID:10880475
- lin-25: (Nematoda Life Stage, immunohistochemistry) PMID:9806929
- lin-4: (Nematoda Life Stage, in situ reporter) PMID:18981266
- lnkn-1 (Protein linkin): (Nematoda Life Stage, in situ reporter) PMID:15338614
- lrk-1: (Nematoda Life Stage, in situ reporter) PMID:19251702
- lsm-6: (Nematoda Life Stage, in situ reporter) PMID:12915588
- madf-11 (MADF domain-containing protein): (Nematoda Life Stage, in situ reporter) PMID:18629017
- mai-2: (Nematoda Life Stage, in situ reporter) PMID:15338614
- mboa-7: (Nematoda Life Stage, in situ reporter) PMID:18094042
- mct-6: (Nematoda Life Stage, in situ reporter) PMID:15338614
- mett-10: (Nematoda Life Stage, in situ reporter) PMID:19596901
- mig-2: (Nematoda Life Stage, in situ reporter) PMID:9298900
- mig-22: (Nematoda Life Stage, immunohistochemistry) PMID:16982046; (Nematoda Life Stage, in situ reporter) PMID:15485872
- mig-5: (Nematoda Life Stage, in situ reporter) PMID:16899238
- mig-6: (Nematoda Life Stage, in situ reporter) PMID:17090602; (Nematoda Life Stage, in situ reporter) PMID:15338614; 2 more
- mir-237: (Nematoda Life Stage, in situ reporter) PMID:18981266
- mir-241: (Nematoda Life Stage, in situ reporter) PMID:16139229
- mir-247: (Nematoda Life Stage, in situ reporter) PMID:18981266
- mir-359: (Nematoda Life Stage, in situ reporter) PMID:18981266
- mir-53: (Nematoda Life Stage, in situ reporter) PMID:18981266
- mir-71 (ncRNA): (Nematoda Life Stage, in situ reporter) PMID:18981266
- mir-785: (Nematoda Life Stage, in situ reporter) PMID:18981266
- mir-797 (ncRNA): (Nematoda Life Stage, in situ reporter) PMID:18981266
- mir-80: (Nematoda Life Stage, in situ reporter) PMID:18981266
- moc-1: (Nematoda Life Stage, in situ reporter) PMID:15338614
- mtm-1: (Nematoda Life Stage, in situ reporter) PMID:19816564
- nab-1: (Nematoda Life Stage, in situ reporter) PMID:17151015; (Nematoda Life Stage, in situ reporter) PMID:16049479
- nduf-9: (Nematoda Life Stage, in situ reporter) PMID:15338614
- nhr-112: (Nematoda Life Stage, in situ reporter) PMID:15338614
- nhr-20: (Nematoda Life Stage, in situ reporter) PMID:15338614
- nid-1: (Nematoda Life Stage, RNA in situ) PMID:10753123; (Nematoda Life Stage, immunohistochemistry) PMID:11071916
- nmy-2: (Nematoda Life Stage, in situ reporter) PMID:15338614
- nonu-1: (Nematoda Life Stage, in situ reporter) PMID:15338614
- ntfc-1 (Cytosolic purine 5'-nucleotidase): (Nematoda Life Stage, in situ reporter) PMID:15338614
- ntl-2.1: (Nematoda Life Stage, in situ reporter) PMID:15338614
- ost-1: (Nematoda Life Stage, in situ reporter) PMID:15338614; (Nematoda Life Stage, in situ reporter) PMID:11997343
- otub-1: (Nematoda Life Stage, in situ reporter) PMID:17612406
- pak-1: (Nematoda Life Stage, in situ reporter) PMID:9535804
- pars-2: (Nematoda Life Stage, in situ reporter) PMID:15338614
- pat-2: (Nematoda Life Stage, in situ reporter) PMID:17606640
- pat-4: (Nematoda Life Stage, in situ reporter) PMID:12015115
- pcm-1: (Nematoda Life Stage, in situ reporter) PMID:18977240
- pde-2: (Nematoda Life Stage, in situ reporter) PMID:15338614
- pdhb-1 (Pyruvate dehydrogenase E1 component subunit beta, mitochondrial): (Nematoda Life Stage, in situ reporter) PMID:15338614
- pha-4: (L4 larva Ce, in situ reporter) PMID:22901814; (Nematoda Life Stage, immunohistochemistry) PMID:9584117
- pink-1 (Serine/threonine-protein kinase pink-1, mitochondrial): (Nematoda Life Stage, in situ reporter) PMID:19251702
- pix-1: (Nematoda Life Stage, in situ reporter) PMID:19540360
- ppk-1 (PIPK domain-containing protein): (Nematoda Life Stage, in situ reporter) PMID:17475243; (Nematoda Life Stage, in situ reporter) PMID:18037397
- ppk-2: (Nematoda Life Stage, in situ reporter) PMID:15338614
- pptr-1: (Nematoda Life Stage, in situ reporter) PMID:15338614
- pqbp-1.1: (Nematoda Life Stage, in situ reporter) PMID:15338614
- pxf-1: (Nematoda Life Stage, in situ reporter) PMID:15525675
- R02E4.1: (Nematoda Life Stage, in situ reporter) PMID:16480708
- R07E5.7: (Nematoda Life Stage, in situ reporter) PMID:15338614
- R12E2.13: (Nematoda Life Stage, in situ reporter) PMID:15338614
- rab-1: (Nematoda Life Stage, in situ reporter) PMID:15338614
- rack-1: (Nematoda Life Stage, in situ reporter) PMID:21124943
- rer-1 (Protein RER1 homolog): (Nematoda Life Stage, in situ reporter) PMID:15338614
- rnf-121 (E3 ubiquitin ligase rnf-121): (Nematoda Life Stage, in situ reporter) PMID:20357004
- rpl-24: (Nematoda Life Stage, in situ reporter) PMID:15338614
- rpl-32: (Nematoda Life Stage, in situ reporter) PMID:15338614
- rpl-34: (Nematoda Life Stage, in situ reporter) PMID:15338614
- rpm-1: (Nematoda Life Stage, in situ reporter) PMID:10839354
- rsp-8: (Nematoda Life Stage, in situ reporter) PMID:15338614
- sel-10: (Nematoda Life Stage, in situ reporter) PMID:17626846
- sel-9: (Nematoda Life Stage, in situ reporter) PMID:15338614
- set-2: (Nematoda Life Stage, in situ reporter) PMID:17967446
- seu-1: (Nematoda Life Stage, in situ reporter) PMID:17716643
- sex-1: (Nematoda Life Stage, in situ reporter) PMID:17244357
- sftb-2: (Nematoda Life Stage, in situ reporter) PMID:15338614
- siah-1 (E3 ubiquitin-protein ligase siah-1): (Nematoda Life Stage, in situ reporter) PMID:15338614
- smo-1: (Nematoda Life Stage, in situ reporter) PMID:15466489
- smp-1: (Nematoda Life Stage, in situ reporter) PMID:11959817
- snb-1: (Nematoda Life Stage, in situ reporter) PMID:15338614
- snr-5: (Nematoda Life Stage, in situ reporter) PMID:15338614
- sqv-7: (Nematoda Life Stage, immunohistochemistry) PMID:12391314
- src-1: (Nematoda Life Stage, in situ reporter) PMID:12527374; (Nematoda Life Stage, in situ reporter) PMID:16251208
- stn-1: (Nematoda Life Stage, in situ reporter) PMID:15338614
- T10B11.6: (Nematoda Life Stage, in situ reporter) PMID:15338614
- T24H10.1: (Nematoda Life Stage, in situ reporter) PMID:15338614
- tag-77: (Nematoda Life Stage, in situ reporter) PMID:19540360
- tat-3: (Nematoda Life Stage, in situ reporter) PMID:18072588
- tbc-11: (Nematoda Life Stage, in situ reporter) PMID:15338614
- tbc-3 (Rab-GAP TBC domain-containing protein): (Nematoda Life Stage, in situ reporter) PMID:18497747
- ten-1: (Nematoda Life Stage, in situ reporter) PMID:15936327
- tmed-10: (Nematoda Life Stage, in situ reporter) PMID:15338614
- trak-1: (Nematoda Life Stage, in situ reporter) PMID:18592415
- tre-2: (Nematoda Life Stage, in situ reporter) PMID:15338614
- ttc-7: (Nematoda Life Stage, in situ reporter) PMID:15338614
- uaf-2: (Nematoda Life Stage, in situ reporter) PMID:15338614
- ubq-2: (Nematoda Life Stage, in situ reporter) PMID:7556908
- unc-40: (Nematoda Life Stage, in situ reporter) PMID:8861903
- unc-5: (Nematoda Life Stage, in situ reporter) PMID:12435363; (Nematoda Life Stage, in situ reporter) PMID:10631179
- unc-50: (Nematoda Life Stage, in situ reporter) PMID:17853888
- unc-53: (Nematoda Life Stage, in situ reporter) PMID:12091307
- unc-59: (Nematoda Life Stage, in situ reporter) PMID:12941631
- unc-61: (Nematoda Life Stage, in situ reporter) PMID:12941631
- unc-64: (Nematoda Life Stage, in situ reporter) PMID:9614171
- unc-73: (Nematoda Life Stage, in situ reporter) PMID:9529254; (Nematoda Life Stage, in situ reporter) PMID:19540360; 1 more
- unc-80: (Nematoda Life Stage, in situ reporter) PMID:17825559
- vab-3: (Nematoda Life Stage, in situ reporter) PMID:18313275; (Nematoda Life Stage, in situ reporter) PMID:17244357
- vig-1: (Nematoda Life Stage, in situ reporter) PMID:15338614
- vps-37: (Nematoda Life Stage, in situ reporter) PMID:15338614
- vps-52 (Vacuolar protein sorting-associated protein 52 homolog): (Nematoda Life Stage, in situ reporter) PMID:15338614
- W01A11.1: (Nematoda Life Stage, in situ reporter) PMID:15338614
- W08F4.3: (Nematoda Life Stage, in situ reporter) PMID:15338614
- wdr-23: (Nematoda Life Stage, in situ reporter) PMID:15338614
- wdr-5.1: (Nematoda Life Stage, in situ reporter) PMID:17967446
- wrk-1: (Nematoda Life Stage, in situ reporter) PMID:17027485; (Nematoda Life Stage, in situ reporter) PMID:19341471
- wrt-3: (Nematoda Life Stage, in situ reporter) PMID:10523520
- xnp-1: (Nematoda Life Stage, in situ reporter) PMID:15328017
- Y41D4A.4: (Nematoda Life Stage, in situ reporter) PMID:15338614
- Y54F10AL.1: (Nematoda Life Stage, in situ reporter) PMID:15338614
- zfp-2: (Nematoda Life Stage, in situ reporter) PMID:17244357; (Nematoda Life Stage, in situ reporter) PMID:17417969
- ztf-16: (Nematoda Life Stage, in situ reporter) PMID:20026024

Structure: anterior distal tip cell
Anterior distal tip cell, inhibit meiosis in neighbouring germ cells, lead gonad during morphogenesis, herm gonad
Identifier: WBbt:0004520
Parent terms: is a hermaphrodite distal tip cell; part of anterior gonad arm
